Transcription factor: L3MBTL4 (L3MBTL histone methyl-lysine binding protein 4)
Species: Homo sapiens
Database: ChEA3 tissue library, other lower GI
Content: genes co-expressed with the factor in samples of this tissue

Co-expressed genes (300):
IL20RA, SH3YL1, GRHL1, STX18, BAG5, PRKX, ST3GAL6, SLAIN1, OPRK1, CTNNA2, PLCB1, SUDS3, SORBS2, STEAP4, ACSM3, MPHOSPH10, RANBP17, GRHL2, MPPED2, STXBP6, UBE2D2, GGTA1P, FBXO21, SMAD9, AK4,
SYT2, PLCH1, FGL1, POC1B, STRBP, KCNK13, NEBL, CEP70, CMYA5, SOX17, SLC15A2, ILDR1, TMCC1, ZNF589, THUMPD1, NPHP3, SLC7A1, ETFRF1, CKMT2, HOMER2, PPA1, RAD54B, SULT1C5P, SAT1, SLFN13,
SMS, HIBCH, ANK3, TFCP2L1, IDH1, BCKDHB, ACP3, PDZD8, HOOK1, CNOT11, CLMN, SQLE, NFXL1, EHF, IKZF2, FAM124B, MFSD6, FSBP, SUSD4, LONRF3, AC006116.13, ALDH6A1, KHDRBS3, BTG3, AKAP19,
FAM120B, MCCC1, ZNF611, SOX7, HERPUD1, VEPH1, METAP1, ANAPC4, NFIB, ZNF626, CFAP44, ZNF652, OFD1, NEK1, SLC39A8, TM4SF1, RCN2, LRRC1, THEM4, HOXB3, SPEF2, DYNC2LI1, EBLN2, ACSL3, BARD1,
MIA2, PPP4R2, PAPSS1, RSRP1, BCAP29, GJB6, AMD1, GOLGA6L9, MIOS, SLF2, PIKFYVE, MPZL2, RMI1, PLA2G4A, DENND2C, CDC42SE2, MRPL3, SLC35F2, ABCA12, XPR1, PLA2G4F, AP1S3, MTA3, DNAH6, HMGB3,
GSAP, PPFIBP1, MTARC1, HPRT1, GJB2, SMIM14, FAM169A, ARFIP1, USP53, DDIAS, CTH, PKHD1L1, MBP, SECISBP2L, MARK1, ANKRA2, COL28A1, STX19, EFHC2, KLHL31, TMEM260, GALNT4, SYBU, BMPR1B, SERPINA5,
ERI2, ZNF737, SLC16A6, PCDH7, IGSF11, TXNDC16, ELP3, WDSUB1, GPM6B, ANAPC5, CWH43, MCEE, TYW5, GGCT, GK5, CHORDC1, CCDC146, CENATAC, RNF125, HLA-DOB, PTER, ZNF662, AP005901.1, LYPLA1, MPHOSPH9,
FSD1L, THOC1, SLC26A7, HNRNPR, TRAK1, VTCN1, C9orf152, PPM1B, DMRTA1, ADGRG2, OMG, PPM1H, EBAG9, MAP2K6, MSX2, ZNF799, SPRY3, FAM13C, REPS2, SAXO2, TCAIM, GOLGB1, FAM47E, EFHC1, MFAP3L,
KATNBL1, DRC9, NUP62CL, APOL4, AC006116.14, EAF2, HEY2, SLC35B3, ZNF439, USP9X, TLR5, PIGA, ASRGL1, ENTREP1, ZNF443, NDUFAF6, ATXN3, MOGAT1, BBS2, MYO5C, CD24, PRELID3B, AADAT, BTAF1, RP11-507K12.1,
RXFP1, EIF4E, SMYD2, CLUL1, TAF1D, TDP1, GABRP, ZNF253, LMBR1, GTF2H2, ALG13, GFM2, TMEM268, GINS3, SERINC5, MCCC2, TPD52L1, WWC1, ATR, RP11-175P13.3, ZNF320, ZKSCAN1, ZNF100, ZNG1B, CEP76,
ZSCAN29, CTD-2062A1.2, RAB4A, KBTBD3, BET1, AL354822.1, EYA2, HGD, FAM111B, ATP6V1C2, ALPL, BNIP3L, MTR, SNAPC3, RCN1, EFCAB6, WDR77, NUDT16L2P, GREB1, SLTM, KCNMB2, RARS1, GOLGA2P5, ZNF572, SIAH3,
LIMS1, ZNF436, ATOSA, KCNG3, TTC21A, FAM185BP, RP11-255H23.2, NKTR, RP11-313J2.1, ELAPOR1, CCDC170, B4GALT4, SCML1, SHTN1, PHACTR3, PITPNM3, CEP43, GTPBP10, AF196972.3, SOX5, DYNC1I1, DBT, CCDC30, TEX56P, TFPI2
